Set: BL3655 (PSIP1)
Species: Homo sapiens
Database: Harmonizome dataset NURSA Protein Complexes
Set type: protein complex
Association: protein-protein complex associations by identification of protein in complex recovered using IP-MS
Measurement: protein complex by immuno-precipitation followed by mass spectrometry

Genes (73):
ACTB, ACTC1, ACTG1, ARFGAP2, BUB1B, CCT5, CDCA7L, DCD, DDB1, DDX3X, DDX5, DNAJC5B, EEF1A1, EEF1A2, EEF1D, EEF1G, FADD, GLI2, HNRNPK, HNRNPU, HSP90AA1, HSP90AB1, HSPA1A, HSPA1B, HSPA2,
HSPA5, HSPA6, HSPA8, HSPB1, IQGAP1, IRAK3, KIF11, MEN1, MKI67, MTCL2, NPM1, OXSR1, PACS1, PCBP1, PCBP2, PCMT1, PCMTD1, PLOD2, PRDX1, PRKDC, PSIP1, RFC2, RFC4, RFC5, RIF1,
RPL7, RPS3, RPS3A, RPS4X, RUVBL1, RUVBL2, SERPINA12, SLC4A8, SLTM, SPATA7, SRSF7, TCOF1, TOP2A, TUBA1B, TUBA1C, TUBA3E, TUBA4A, TUBB, TUBB4B, TUBB6, VIM, WDR37, ZBTB21
